positive regulation of extracellular matrix disassembly
Rattus norvegicus, Gene Ontology annotations

Any process that increases the rate, frequency or extent of extracellular matrix disassembly. Extracellular matrix disassembly is a process that results in the breakdown of the extracellular matrix.

Identifier: GO:0090091
Parent terms: is a regulation of extracellular matrix disassembly; is a positive regulation of extracellular matrix organization
Regulates: positively regulates extracellular matrix disassembly
Aspect: biological process
Evidence codes: IEA electronic annotation; IMP mutant phenotype; ISO sequence orthology; ISS sequence or structural similarity

Genes annotated directly (6):
- Cttn (cortactin): involved in, IMP PMID:18198194
- Fscn1 (fascin actin-bundling protein 1): involved in, ISS; ISO
- Pdpn (podoplanin): involved in, ISS; ISO
- Meltf (melanotransferrin): involved in, IEA; ISO
- Stat3 (signal transducer and activator of transcription 3): acts upstream of, ISO
- Ddr2 (discoidin domain receptor tyrosine kinase 2): involved in, IEA; ISO

Genes annotated directly: involved in, ISO (7):
Clasp2, Tgfb2, Plau, Clasp1, Plaur, Carmil2, Il6
